Organism: Homo sapiens
Source: Harmonizome dataset HMDB Metabolites of Enzymes
Set type: metabolite
Association: protein-metabolite associations by manual literature curation
Measurement: association by literature curation

Genes (34):
DGAT2, CEL, LIPG, MOGAT1, LIPA, SLC27A1, PNPLA4, PLB1, APOE, PNLIP, PNLIPRP1, P4HB, CPT1B, CETP, LIPE, APOA1, MTTP, DGAT1, MOGAT3, CES1, MGLL, LIPF, MOGAT2, APOA4, LPL,
APOB, PNPLA3, LIPC, APOC3, CD36, CPT1A, PNLIPRP2, CPT2, APOA5

Set: TG(18:1(11Z)/22:4(7Z,10Z,13Z,16Z)/18:4(6Z,9Z,12Z,15Z))
Link: http://www.hmdb.ca/metabolites/HMDB49528
